# Inositol Metabolism

Organism: Homo sapiens
Source: SMPDB, Enrichment Map gene sets

Genes (10):
- BECN1 (beclin 1)
- INM1
- INP51
- INP52
- PIK1
- PIK3C3 (phosphatidylinositol 3-kinase catalytic subunit type 3)
- PIK3R4 (phosphoinositide-3-kinase regulatory subunit 4)
- PIKFYVE (phosphoinositide kinase, FYVE-type zinc finger containing)
- PLCG1 (phospholipase C gamma 1)
- VAC14 (VAC14 component of PIKFYVE complex)

Identifier: SMP0002397
